Phenotype: increased corpus callosum size
Species: Mus musculus
Database: Mouse Genome Informatics, Mammalian Phenotype annotations of single-gene genotypes
Description: larger thick bundle of nerve fibers comprising a commissural plate connecting the two cerebral hemispheres; it consists of contralateral axon projections that provides communications between the right and left cerebral hemispheres
Identifier: MP:0012443
Parent terms: is a abnormal corpus callosum size

Genes whose perturbation gives this phenotype (4):
- Kcnq2 (potassium voltage-gated channel, subfamily Q, member 2): Kcnq2<tm1.1Lvi>/Kcnq2<+> PMID:32239694
- Kptn (kaptin): Kptn<tm1a(EUCOMM)Wtsi>/Kptn<tm1a(EUCOMM)Wtsi> PMID:37437211
- Mast1 (microtubule associated serine/threonine kinase 1): Mast1<em1Dak>/Mast1<+> PMID:30449657
- Trim9 (tripartite motif-containing 9): Trim9<tm1.1Slgu>/Trim9<tm1.1Slgu> PMID:24778312
